regulation of organelle organization
Mus musculus, miEAA, miRPathDB GO Biological process mature

microRNAs (5):
mmu-miR-1932, mmu-miR-450a-5p, mmu-miR-466b-5p, mmu-miR-466c-5p, mmu-miR-466o-5p
